Waardenburg syndrome type 2E
Mus musculus, Alliance of Genome Resources disease annotations

A Waardenburg syndrome characterized by pigmentary abnormalities of the hair, skin, and eyes, congenital sensorineural hearing loss, and absence of lateral displacement of the inner canthus of each eye that has material basis in heterozygous mutations in the SOX10 gene on chromosome 22q13.

Identifier: DOID:0110956
Synonyms: hypogonadotropic hypogonadism with anosmia and deafness, with or without hypopigmentation; Waardenburg Syndrome Type 2E, With Neurologic Involvement; Waardenburg syndrome type 2E, with or without neurologic involvement; Waardenburg Syndrome Type 2E, Without Neurologic Involvement; Waardenburg syndrome type IIE; WS2E
Parent terms: is a Waardenburg Syndrome Type 2
Evidence codes: IEA electronic annotation

Associated genes (1):
- Sox10 (SRY (sex determining region Y)-box 10): implicated via orthology, IEA based on SOX10 (Hsa)
